Organism: Rattus norvegicus
Source: Alliance of Genome Resources disease annotations
Further genes annotated only to more specific terms: 2579
Evidence codes: IEA electronic annotation

Associated genes (15):
- Zfp1007l1 (zinc finger protein 1007 like 1): implicated via orthology, IEA based on ZNF699 (Hsa)
- Ncapg2 (non-SMC condensin II complex, subunit G2): implicated via orthology, IEA based on ncapg2 (Dre)
- Cyp11b3 (cytochrome P450, family 11, subfamily b, polypeptide 3): implicated via orthology, IEA based on CYP11B2 (Hsa)
- Ppp1r13l (protein phosphatase 1, regulatory subunit 13 like): implicated via orthology, IEA based on Ppp1r13l (Mmu)
- LOC100359876 (multifunctional protein ADE2-like): implicated via orthology, IEA based on PAICS (Hsa)
- Zfp26 (zinc finger protein 26): implicated via orthology, IEA based on ZNF699 (Hsa)
- Zfp808l2 (zinc finger protein 808 like 2): implicated via orthology, IEA based on ZNF699 (Hsa)
- Zfp950l16 (zinc finger protein 950 like 16): implicated via orthology, IEA based on ZNF699 (Hsa)
- LOC103693502 (zinc finger protein 431-like): implicated via orthology, IEA based on ZNF699 (Hsa)
- Zfp433l (zinc finger protein 433 like): implicated via orthology, IEA based on ZNF699 (Hsa)
- Zfp950l11 (zinc finger protein 950 like 11): implicated via orthology, IEA based on ZNF699 (Hsa)
- Slc26a1 (solute carrier family 26 member 1): implicated via orthology, IEA based on SLC26A1 (Hsa)
- Paics (phosphoribosylaminoimidazole carboxylase and phosphoribosylaminoimidazolesuccinocarboxamide synthase): implicated via orthology, IEA based on PAICS (Hsa)
- Zfp808l1 (zinc finger protein 808 like 1): implicated via orthology, IEA based on ZNF699 (Hsa)
- Zfp1007l2 (zinc finger protein 1007 like 2): implicated via orthology, IEA based on ZNF699 (Hsa)

Disease: autosomal recessive disease
An autosomal genetic disease that is characterized by the presence of two mutated copies of the gene, both of which must be present in order for the disease or trait to develop.
Identifier: DOID:0050737
Parent terms: is a autosomal genetic disease
Child terms with annotated genes: bradyopsia (2); xeroderma pigmentosum (13); mulibrey nanism (1); Usher syndrome (17); mucosulfatidosis (1); Gitelman syndrome (4); Antley-Bixler syndrome with disordered steroidogenesis (1); Donohue syndrome (1); Alstrom syndrome (1); nonphotosensitive trichothiodystrophy 4 (1); adult spinal muscular atrophy (1); intermediate spinal muscular atrophy (1); Charcot-Marie-Tooth disease type 3 (4); congenital adrenal insufficiency (1); proteasome-associated autoinflammatory syndrome 1 (2); Ullrich congenital muscular dystrophy (4); Walker-Warburg syndrome (15); autosomal recessive nonsyndromic deafness (93); Seckel syndrome (15); Senior-Loken syndrome (8); cranioectodermal dysplasia (6); glycogen storage disease XV (1); congenital generalized lipodystrophy (7); muscular dystrophy-dystroglycanopathy type B1 (8); ABCD syndrome (1); triple-A syndrome (1); acheiropody (1); acrocapitofemoral dysplasia (1); oculocutaneous albinism (37); alopecia universalis (2); atransferrinemia (1); pseudo-TORCH syndrome 1 (1); Bjornstad syndrome (1); Athabaskan brainstem dysgenesis syndrome (1); Bowen-Conradi syndrome (1); 3-methylcrotonyl-CoA carboxylase deficiency (2); aceruloplasminemia (1); AGAT deficiency (1); cerebral folate receptor alpha deficiency (1); ARC syndrome (2); choreaacanthocytosis (2); rapadilino syndrome (1); hydrolethalus syndrome (2); fibular hypoplasia and complex brachydactyly (1); peroxisomal acyl-CoA oxidase deficiency (1); Ehlers-Danlos syndrome spondylodysplastic type 2 (1); Kahrizi syndrome (1); spondyloepimetaphyseal dysplasia, Pakistani type (1); temtamy preaxial brachydactyly syndrome (1); urofacial syndrome (2); Perrault syndrome (9); infantile cerebellar-retinal degeneration (1); Troyer syndrome (1); spastic ataxia 2 (1); spastic ataxia 3 (1); spastic ataxia 4 (1); spastic ataxia 5 (1); autosomal recessive hypophosphatemic rickets (2); autosomal recessive cerebellar ataxia (86); congenital dyserythropoietic anemia type IIIb (1)
